Organism: Homo sapiens
Source: miEAA, NPInter mature

microRNAs (1):
hsa-miR-762

microRNA set: hsa circ 0087960
